Relations of Homo sapiens IGLV1-51 in curated interaction databases, through Pathway Commons

IGLV1-51 interacts with FANCD2 (BioGRID) [PMID 31180492].